trehalose biosynthetic process
Candida tropicalis MYA-3404, Gene Ontology annotations

The chemical reactions and pathways resulting in the formation of trehalose, a disaccharide that consists of two molecules of glucose and is isomeric with sucrose.

Identifier: GO:0005992
Synonyms: mycose biosynthesis; mycose biosynthetic process; mykose biosynthesis; mykose biosynthetic process; trehalose anabolism; trehalose biosynthesis
Parent terms: is a trehalose metabolic process; is a disaccharide biosynthetic process
Aspect: biological process
Evidence codes: IEA electronic annotation

Genes annotated directly: acts upstream of or within, IEA (4):
- TPS1 (alpha,alpha-trehalose-phosphate synthase (UDP-forming) TPS1)
- TPS2 (trehalose-phosphatase)
- UGP1 (UTP glucose-1-phosphate uridylyltransferase)
- TPS3 (trehalose 6-phosphate synthase/phosphatase complex subunit)
